Organism: Mus musculus
Source: Mouse Genome Informatics, Mammalian Phenotype annotations of single-gene genotypes

Genes whose perturbation gives this phenotype (146):
- Erbin (Erbb2 interacting protein): Erbin<tm1Line>/Erbin<tm1Line> PMID:19458253; Erbin<Gt(BGA258)Byg>/Erbin<Gt(BGA258)Byg> PMID:19458253
- Epha7 (Eph receptor A7): Epha7<tm1Ud>/Epha7<tm1Ud> PMID:15996548
- Fa2h (fatty acid 2-hydroxylase): Fa2h<tm1Meck>/Fa2h<tm1Meck> PMID:18815260; Fa2h<tm1.1Hama>/Fa2h<tm1.1Hama> PMID:21491498
- Efnb2 (ephrin B2): Efnb2<tm1Henk>/Efnb2<tm3.1Henk> PMID:21847105; Efnb2<tm3.1Henk>/Efnb2<+> PMID:21847105; Efnb2<tm1Henk>/Efnb2<+> PMID:21847105
- Klc1 (kinesin light chain 1): Klc1<tm1Gsn>/Klc1<tm1Gsn> PMID:19420244
- Hmbs (hydroxymethylbilane synthase): Hmbs<tm2Uam>/Hmbs<tm3Uam> PMID:8563760
- Il6 (interleukin 6): Il6<tm1Kopf>/Il6<tm1Kopf> PMID:12223557
- Fscn1 (fascin actin-bundling protein 1): Fscn1<Gt(OST124903)Lex>/Fscn1<Gt(OST124903)Lex> PMID:19343791
- Clcn6 (chloride channel, voltage-sensitive 6): Clcn6<tm1Tjj>/Clcn6<tm1Tjj> PMID:16950870
- Ephb1 (Eph receptor B1): Ephb1<tm1Cmn>/Ephb1<tm1Cmn> PMID:19182796; Ephb1<tm1.1Henk>/Ephb1<tm1.1Henk> PMID:21847105; Ephb1<tm1Cmn>/Ephb1<+> PMID:21847105; 1 more
- Septin7 (septin 7): Septin7<tm1Ksh>/Septin7<tm1Ksh> PMID:24113571
- Nrdc (nardilysin convertase): Nrdc<tm1Eiin>/Nrdc<tm1Eiin> PMID:19935654; Nrdc<tm1Eiin>/Nrdc<+> PMID:19935654
- Efhd1 (EF hand domain containing 1): Efhd1<em1Wei>/Efhd1<em1Wei> PMID:32414840
- Pex10 (peroxisomal biogenesis factor 10): Pex10<m1Nisw>/Pex10<m1Nisw> PMID:25176044
- Sbf2 (SET binding factor 2): Sbf2<Gt(XH212)Byg>/Sbf2<Gt(XH212)Byg> PMID:17855448
- Slc17a7 (solute carrier family 17 (sodium-dependent inorganic phosphate cotransporter), member 7): Slc17a7<tm1Edw>/Slc17a7<tm1Edw> PMID:15118123
- Tubb2a (tubulin, beta 2A class IIA): Tubb2a<em1Rstot>/Tubb2a<em1Rstot> PMID:31386652; Tubb2a<em2Rstot>/Tubb2a<em2Rstot> PMID:31386652
- Khdrbs2 (KH domain containing, RNA binding, signal transduction associated 2): Khdrbs2<Tg(LRRK2*R1441G)135Cjli>/Khdrbs2<+> PMID:19503083
- Mid1 (midline 1): Mid1<tm1Aash>/Mid1<tm1Aash> PMID:24194544
- Gal3st1 (galactose-3-O-sulfotransferase 1): Gal3st1<tm1Kho>/Gal3st1<tm1Kho> PMID:11917099
- Scn1b (sodium channel, voltage-gated, type I, beta): Scn1b<tm1Isom>/Scn1b<tm1Isom> PMID:15102918
- Pi4k2a (phosphatidylinositol 4-kinase type 2 alpha): Pi4k2a<Gt(AK0094)Wtsi>/Pi4k2a<Gt(AK0094)Wtsi> PMID:19581584
- Gan (giant axonal neuropathy): Gan<tm1Yany>/Gan<tm1Yany> PMID:16565160
- Tubb4a (tubulin, beta 4A class IVA): Tubb4a<em1Avan>/Tubb4a<em1Avan> PMID:32463361
- Epha4 (Eph receptor A4): Epha4<tm1Pch>/Epha4<tm1Pch> PMID:19182796
- Kif2a (kinesin family member 2A): Kif2a<tm1Noh>/Kif2a<tm1Noh> PMID:12887924
- Ptpn13 (protein tyrosine phosphatase, non-receptor type 13): Ptpn13<tm1Wjh>/Ptpn13<tm1Wjh> PMID:15226483
- Map1a (microtubule-associated protein 1 A): Map1a<m1J>/Map1a<m1J> PMID:25788676
- Spart (spartin): Spart<tm1.1Xen>/Spart<tm1.1Xen> PMID:22619377
- Trim32 (tripartite motif-containing 32): Trim32<Gt(BGA355)Byg>/Trim32<Gt(BGA355)Byg> PMID:19155210
- Six6 (sine oculis-related homeobox 6): Six6<tm1Rsd>/Six6<tm1Rsd> PMID:21228153
- Zfp106 (zinc finger protein 106): Zfp106<tm1a(KOMP)Wtsi>/Zfp106<tm1a(KOMP)Wtsi> PMID:26604141
- Slc9a1 (solute carrier family 9 (sodium/hydrogen exchanger), member 1): Slc9a1<swe>/Slc9a1<swe> PMID:23904602
- Mnx1 (motor neuron and pancreas homeobox 1): Mnx1<tm1Tmj>/Mnx1<tm1Tmj> PMID:10482234; Mnx1<tm2Tmj>/Mnx1<tm2Tmj> PMID:10482234; Mnx1<tm3Tmj>/Mnx1<tm3Tmj> PMID:10482234
- Rufy3 (RUN and FYVE domain containing 3): Rufy3<tm1.1Migar>/Rufy3<tm1.1Migar> PMID:29089386
- Spock3 (sparc/osteonectin, cwcv and kazal-like domains proteoglycan 3): Spock3<Tg(lacZ)78-8Tyama>/Spock3<Tg(lacZ)78-8Tyama> PMID:25138526
- Sh3tc2 (SH3 domain and tetratricopeptide repeats 2): Sh3tc2<tm1.1Rchr>/Sh3tc2<tm1.1Rchr> PMID:19805030
- Svbp (small vasohibin binding protein): Svbp<em1Mjom>/Svbp<em1Mjom> PMID:31363758
- Zbtb18 (zinc finger and BTB domain containing 18): Zbtb18<tm1Haok>/Zbtb18<tm1Haok> PMID:23395638
- Reep1 (receptor accessory protein 1): Reep1<Gt(OST398247)Tigm>/Reep1<Gt(OST398247)Tigm> PMID:27638887
- Nfasc (neurofascin): Nfasc<tm1.1Brp>/Nfasc<tm1.1Brp> PMID:18573915; Nfasc<tm1.1Brp>/Nfasc<tm1.1Brp> PMID:20188654
- Mag (myelin-associated glycoprotein): Mag<tm1Rod>/Mag<tm1Rod> PMID:7516497; Mag<tm1Mtg>/Mag<tm1Mtg> PMID:7519026; Mag<tm1Mtg>/Mag<tm1Mtg> PMID:32908139
- Dclk1 (doublecortin-like kinase 1): Dclk1<tm1Caw>/Dclk1<tm1Caw> PMID:16387638
- Pcmt1 (protein-L-isoaspartate (D-aspartate) O-methyltransferase 1): Pcmt1<tm1Shs>/Pcmt1<tm1Shs> PMID:9482793
- Bcas1 (brain enriched myelin associated protein 1): Bcas1<tm1Himo>/Bcas1<tm1Himo> PMID:28230289
- Aatk (apoptosis-associated tyrosine kinase): Aatk<tm1Shhi>/Aatk<tm1Shhi> PMID:22573681
- Adgrg6 (adhesion G protein-coupled receptor G6): Adgrg6<tm1Lex>/Adgrg6<tm1Lex> PMID:21613327
- Gt(ROSA)26Sor (gene trap ROSA 26, Philippe Soriano): Gt(ROSA)26Sor<tm1(H1/tetO-RNAi:Fxn)Dhg>/Gt(ROSA)26Sor<+> PMID:29257745; Gt(ROSA)26Sor<tm1.1(CAG-SPAST*C448Y)Baas>/Gt(ROSA)26Sor<tm1.1(CAG-SPAST*C448Y)Baas> PMID:30520996; Gt(ROSA)26Sor<tm1.1(CAG-SPAST*C448Y)Baas>/Gt(ROSA)26Sor<+> PMID:30520996
- Hgs (HGF-regulated tyrosine kinase substrate): Hgs<tn>/Hgs<tn> PMID:6024256
- Stmn2 (stathmin-like 2): Stmn2<em1Jmi>/Stmn2<em1Jmi> PMID:35767949
- Mapt (microtubule-associated protein tau): Mapt<tm1Noh>/Mapt<tm1Noh> PMID:8202139; Mapt<tm1Aha>/Mapt<tm1Aha> PMID:17558294
- Ireb2 (iron responsive element binding protein 2): Ireb2<tm1.1Eal>/Ireb2<tm1.1Eal> PMID:24896637
- Mme (membrane metallo endopeptidase): Mme<tm1Cge>/Mme<tm1Cge> PMID:27588448
- Galc (galactosylceramidase): Galc<twi-5J>/Galc<twi-5J> PMID:23620143
- Efnb3 (ephrin B3): Efnb3<tm2.1Henk>/Efnb3<tm2.1Henk> PMID:19182796; Efnb3<tm3.1Henk>/Efnb3<tm3.1Henk> PMID:19182796; Efnb3<tm1.1Henk>/Efnb3<tm1.1Henk> PMID:19182796; 1 more
- Man2b1 (mannosidase 2, alpha B1): Man2b1<tm1Psa>/Man2b1<tm1Psa> PMID:10400983
- Kidins220 (kinase D-interacting substrate 220): Kidins220<tm1.2Fces>/Kidins220<tm1.2Fces> PMID:22048155
- Cd47 (CD47 antigen (Rh-related antigen, integrin-associated signal transducer)): Cd47<tm1Fpl>/Cd47<tm1Fpl> PMID:17135401
- Kel (Kell metallo-endopeptidase): Kel<tm1Slee>/Kel<tm1Slee> PMID:24405768
- Psap (prosaposin): Psap<tm3.1Ggb>/Psap<tm3.1Ggb> PMID:20015957
- Eif2b5 (eukaryotic translation initiation factor 2B, subunit 5 epsilon): Eif2b5<tm1Itl>/Eif2b5<tm1Itl> PMID:20826436; Eif2b5<tm1.1Vdk>/Eif2b5<tm1.1Vdk> PMID:26974157
- Nefm (neurofilament, medium polypeptide): Nefm<tm1Mvr>/Nefm<tm1Mvr> PMID:14662746; Nefm<tm1Jpj>/Nefm<tm1Jpj> PMID:10461886; Nefm<tm1Mvr>/Nefm<tm1Mvr> PMID:14662745; 3 more
- Basp1 (brain abundant, membrane attached signal protein 1): Basp1<tm1Crni>/Basp1<tm1Crni> PMID:10871284
- Egln3 (egl-9 family hypoxia-inducible factor 3): Egln3<tm1Pjr>/Egln3<tm1Pjr> PMID:18332118
- Spg21 (SPG21, maspardin): Spg21<tm1Mchan>/Spg21<tm1Mchan> PMID:26978163
- Scyl1 (SCY1-like 1 (S. cerevisiae)): Scyl1<mdf>/Scyl1<mdf> PMID:17571074
- Pycr2 (pyrroline-5-carboxylate reductase family, member 2): Pycr2<m1J>/Pycr2<m1J> PMID:33734376
- Gabbr1 (gamma-aminobutyric acid type B receptor subunit 1): Gabbr1<tm1Bet>/Gabbr1<tm1Bet> PMID:18206390
- Zic5 (zinc finger protein of the cerebellum 5): Zic5<tm1Sia>/Zic5<tm1Sia> PMID:15736266
- Rhoq (ras homolog family member Q): Rhoq<tm1b(EUCOMM)Hmgu>/Rhoq<tm1b(EUCOMM)Hmgu> PMID:33156548
- Ighmbp2 (immunoglobulin mu DNA binding protein 2): Ighmbp2<nmd-2J>/Ighmbp2<nmd-2J> PMID:15269181
- Dlg3 (discs large MAGUK scaffold protein 3): Dlg3<tm1Grnt>/Y PMID:27466188
- Pla2g6 (phospholipase A2, group VI): Pla2g6<tm1Tsu>/Pla2g6<tm1Tsu> PMID:21813701; Pla2g6<m1Sein>/Pla2g6<m1Sein>
- Tmem106b (transmembrane protein 106B): Tmem106b<em1Damme>/Tmem106b<em1Damme> PMID:32160553
- Prph (peripherin): Prph<tm1Jpj>/Prph<tm1Jpj> PMID:12065660
- Mtcl1 (microtubule crosslinking factor 1): Mtcl1<Gt(AT0556)Wtsi>/Mtcl1<Gt(AT0556)Wtsi> PMID:28283581
- Spg7 (SPG7, paraplegin matrix AAA peptidase subunit): Spg7<tm1Eir>/Spg7<tm1Eir> PMID:14722615
- Xk (X-linked Kx blood group antigen, Kell and VPS13A binding protein): Xk<tm1Ariv>/Xk<tm1Ariv> PMID:24405768
- Nrcam (neuronal cell adhesion molecule): Nrcam<tm1Gmt>/Nrcam<tm1Gmt> PMID:20188654
- Thoc2 (THO complex 2): Thoc2<em1Gecz>/Y PMID:38331934
- Ephb3 (Eph receptor B3): Ephb3<tm1Kln>/Ephb3<tm1Kln> PMID:19182796; Ephb3<tm1Kln>/Ephb3<tm1Kln> PMID:21847105
- Gjb1 (gap junction protein, beta 1): Gjb1<tm1Kwi>/Gjb1<tm1Kwi> PMID:9700485; Gjb1<tm1Kwi>/Y PMID:9700485; Gjb1<tm1Kwi>/Gjb1<tm1Kwi> PMID:9169515; 1 more
- Lgi4 (leucine-rich repeat LGI family, member 4): Lgi4<clp>/Lgi4<clp> PMID:1652607
- Cntnap1 (contactin associated protein-like 1): Ccr10/Cntnap1<tm1Bhat>/Ccr10/Cntnap1<tm1Bhat> PMID:11395000; Cntnap1<tm1Pele>/Cntnap1<tm1Pele> PMID:14676309; Cntnap1<tm1Bhat>/Cntnap1<tm1Bhat> PMID:16551741; 1 more
- Nf2 (neurofibromin 2): Nf2<tm1Gvn>/Nf2<tm1Gvn> PMID:23455610; Nf2<tm2Gvn>/Nf2<tm2Gvn> PMID:23455610; Nf2<tm2Gvn>/Nf2<+> PMID:23455610
- Ank2 (ankyrin 2, brain): Ank2<tm1Bnt>/Ank2<tm1Bnt> PMID:9832558; Ank2<em1Bnt>/Ank2<em1Bnt> PMID:31285321; Ank2<em1Bnt>/Ank2<+> PMID:31285321
- Slc16a3 (solute carrier family 16 (monocarboxylic acid transporters), member 3): Slc16a3<tm1Tac>/Slc16a3<tm1Tac> PMID:31837519
- Sptbn4 (spectrin beta, non-erythrocytic 4): Sptbn4<tm1Mkom>/Sptbn4<tm1Mkom> PMID:17197442; Sptbn4<Gt(ROSABetageo)62Sor>/Sptbn4<Gt(ROSABetageo)62Sor> PMID:17197442
- L1cam (L1 cell adhesion molecule): L1cam<tm1.1Pfm>/L1cam<tm1.1Pfm> PMID:18171935
- Aga (aspartylglucosaminidase): Aga<tm1Vk>/Aga<tm1Vk> PMID:8946839
- Agrn (agrin): Agrn<tm1Jrs>/Agrn<tm1Jrs> PMID:8653788
- m3140Ddg: m3140Ddg/m3140Ddg PMID:20410128
- Hapln2 (hyaluronan and proteoglycan link protein 2): Hapln2<tm1Ooh>/Hapln2<tm1Ooh> PMID:20181608
- Cacna2d2 (calcium channel, voltage-dependent, alpha 2/delta subunit 2): Cacna2d2<du-2J>/Cacna2d2<du-2J> PMID:17135419
- Plec (plectin): Plec/Parp10<tm1.1Gwi>/Plec/Parp10<tm1.1Gwi> PMID:19625254
- Vps35 (VPS35 retromer complex component): Vps35<tm1.1Mjff>/Vps35<tm1.1Mjff> PMID:33745227
- Clp1 (CLP1, cleavage and polyadenylation factor I subunit): Clp1<tm1.1Pngr>/Clp1<tm1.1Pngr> PMID:23474986
- Arsa (arylsulfatase A): Arsa<tm1Gie>/Arsa<tm1Gie> PMID:8962139
- Gars1 (glycyl-tRNA synthetase 1): Gars1<Nmf249>/Gars1<+> PMID:16982418; Gars1<Nmf249>/Gars1<+> PMID:22144914; Gars1<C201R>/Gars1<Nmf249> PMID:22144914; 1 more
- Ccr10 (C-C motif chemokine receptor 10): Ccr10/Cntnap1<tm1Bhat>/Ccr10/Cntnap1<tm1Bhat> PMID:11395000
- Hspg2 (perlecan (heparan sulfate proteoglycan 2)): Hspg2<tm1Soni>/Hspg2<tm1Soni> PMID:22449950
- Hspa5 (heat shock protein family A (Hsp70) member 5): Hspa5<baffled>/Hspa5<baffled> PMID:22821687
- Lmna (lamin A): Lmna<tm1Stw>/Lmna<tm1Stw> PMID:11799477
- Vegfa (vascular endothelial growth factor A): Vegfa<tm2Pec>/Vegfa<tm2Pec> PMID:11381259
- Pmp22 (peripheral myelin protein 22): Pmp22<tm1Lnot>/Pmp22<tm1Lnot> PMID:16436605; Pmp22<Tr-J>/Pmp22<+> PMID:17701891; Pmp22<tm1Ueli>/Pmp22<tm1Ueli> PMID:7581450; 1 more
- Nr2f1 (nuclear receptor subfamily 2, group F, member 1): Nr2f1<tm1Mist>/Nr2f1<tm1Mist> PMID:17021036
- Borcs5 (BLOC-1 related complex subunit 5): Borcs5<em1Jusb>/Borcs5<em1Jusb> PMID:32553155
- Camsap3 (calmodulin regulated spectrin-associated protein family, member 3): Camsap3<tm1.1Ltm>/Camsap3<tm1.1Ltm> PMID:30190432; Camsap3<tm1a(EUCOMM)Wtsi>/Camsap3<tm1a(EUCOMM)Wtsi> PMID:30190432
- Mmp24 (matrix metallopeptidase 24): Mmp24<tm1Otin>/Mmp24<tm1Otin> PMID:19805319
- Plp1 (proteolipid protein (myelin) 1): Plp1<tm1Wst>/Plp1<tm1Wst> PMID:11746780; Plp1<tm1Kan>/Y PMID:9616125; Plp1<tm1Kan>/Plp1<+> PMID:9616125; 1 more
- Lpin1 (lipin 1): Lpin1<fld>/Lpin1<fld> PMID:2050689
- Kif20b (kinesin family member 20B): Kif20b<magoo>/Kif20b<magoo> PMID:28359322
- Afg3l2 (AFG3-like AAA ATPase 2): Afg3l2<par>/Afg3l2<par> PMID:18337413; Afg3l2<Emv66>/Afg3l2<Emv66> PMID:18337413
- Abcd2 (ATP-binding cassette, sub-family D member 2): Abcd2<tm1Apuj>/Abcd2<tm1Apuj> PMID:16223892
- Ephb2 (Eph receptor B2): Ephb2<tm1Paw>/Ephb2<tm1Paw> PMID:19182796; Ephb2<tm1Jf>/Ephb2<tm1Jf> PMID:21847105; Ephb2<tm1Jf>/Ephb2<+> PMID:21847105; 6 more
- Gpm6b (glycoprotein m6b): Gpm6b<tm1Kan>/Gpm6b<tm1Kan> PMID:23322581; Gpm6b<tm1Kan>/Y PMID:23322581
- Lrrk2 (leucine-rich repeat kinase 2): Lrrk2<tm1.1Cai>/Lrrk2<tm1.1Cai> PMID:19890007
- Lepr (leptin receptor): Lepr<db>/Lepr<db> PMID:6991317
- Gap43 (growth associated protein 43): Gap43<tm1Mcf>/Gap43<tm1Mcf> PMID:9852588
- Dst (dystonin): Dst<Tg4>/Dst<Tg4> PMID:9570777; Dst<dt-27J>/Dst<dt-27J> PMID:12859670; Dst<dt-27J>/Dst<+> PMID:9570777; 2 more
- Nefh (neurofilament, heavy polypeptide): Nefh<tm1Jpj>/Nefh<tm1Jpj> PMID:10461886; Nefh<tm2Dwc>/Nefh<tm2Dwc> PMID:12186852; Nefh<tm1Ral>/Nefh<tm1Ral> PMID:10402469; 2 more
- Tyrobp (TYRO protein tyrosine kinase binding protein): Tyrobp<tm1Ttk>/Tyrobp<tm1Ttk> PMID:12569157; Tyrobp<tm1.1Viv>/Tyrobp<tm1.1Viv> PMID:15632019
- Als2 (alsin Rho guanine nucleotide exchange factor): Als2<tm1Garo>/Als2<tm1Garo> PMID:18558633
- Isl2 (insulin related protein 2 (islet 2)): Isl2<tm3.1(Mnx1-Lhx3)Slp>/Isl2<+> PMID:10952312
- Cacna1a (calcium channel, voltage-dependent, P/Q type, alpha 1A subunit): Cacna1a<Tg-5J>/Cacna1a<+> PMID:18597946; Cacna1a<tm1Hssh>/Cacna1a<tm1Hssh> PMID:10611370
- Dhtkd1 (dehydrogenase E1 and transketolase domain containing 1): Dhtkd1<tm1Mmgu>/Dhtkd1<tm1Mmgu> PMID:32169121; Dhtkd1<tm1Mmgu>/Dhtkd1<+> PMID:32169121
- Tmem184b (transmembrane protein 184b): Tmem184b<Gt(IST10294F4)Tigm>/Tmem184b<Gt(IST10294F4)Tigm> PMID:27122027
- Tlr3 (toll-like receptor 3): Tlr3<tm1Flv>/Tlr3<tm1Flv> PMID:18032677
- Parp10 (poly (ADP-ribose) polymerase family, member 10): Plec/Parp10<tm1.1Gwi>/Plec/Parp10<tm1.1Gwi> PMID:19625254
- Cmtm5 (CKLF-like MARVEL transmembrane domain containing 5): Cmtm5<tm1d(KOMP)Wtsi>/Cmtm5<tm1d(KOMP)Wtsi> PMID:35274615
- Gldn (gliomedin): Gldn<tm1Pele>/Gldn<tm1Pele> PMID:20188654
- Map1b (microtubule-associated protein 1B): Map1b<tm1Prop>/Map1b<tm1Prop> PMID:11121433
- Slc12a6 (solute carrier family 12, member 6): Slc12a6<tm1Dlp>/Slc12a6<tm1Dlp> PMID:12368912; Slc12a6<gaxp>/Slc12a6<gaxp>; Slc12a6<tm1.1Garo>/Slc12a6<tm1.1Garo> PMID:22423107
- Pura (purine rich element binding protein A): Pura<tm1Herm>/Pura<tm1Herm> PMID:22010047
- Acbd5 (acyl-Coenzyme A binding domain containing 5): Acbd5<tm1a(EUCOMM)Wtsi>/Acbd5<tm1a(EUCOMM)Wtsi> PMID:33244184
- Trim2 (tripartite motif-containing 2): Trim2<Gt(IRESBetageo)11Pgr>/Trim2<Gt(IRESBetageo)11Pgr> PMID:18687884
- Nefl (neurofilament, light polypeptide): Nefl<tm1Jpj>/Nefl<tm1Jpj> PMID:9398473
- Lrsam1 (leucine rich repeat and sterile alpha motif containing 1): Lrsam1<Gt(RRK461)Byg>/Lrsam1<Gt(RRK461)Byg> PMID:23519028; Lrsam1<Gt(RRK461)Byg>/Lrsam1<+> PMID:23519028
- Ndrg1 (N-myc downstream regulated gene 1): Ndrg1<em1Lxli>/Ndrg1<em1Lxli> PMID:35708320
- Spast (spastin): Spast<tm1.1Jme>/Spast<tm1.1Jme> PMID:17101632; Spast<tm1.1Jme>/Spast<+> PMID:17101632; Spast<M1Gri>/Spast<M1Gri> PMID:19453301; 2 more
- Sox10 (SRY (sex determining region Y)-box 10): Sox10<tm1Weg>/Sox10<tm1Weg> PMID:23643381
- Fezf2 (Fez family zinc finger 2): Fezf2<tm1Skm>/Fezf2<tm1Skm> PMID:16284245
- Efnb1 (ephrin B1): Efnb1<tm1.1Sor>/Efnb1<+> PMID:21847105; Efnb1<tm1.1Sor>/Y PMID:21847105
- Vcan (versican): Vcan<tm1.1Dzim>/Vcan<tm1.1Dzim> PMID:19535585
- Epb41l3 (erythrocyte membrane protein band 4.1 like 3): Epb41l3<tm1.1Jglt>/Epb41l3<tm1.1Jglt> PMID:21966409
- Prkab1 (protein kinase, AMP-activated, beta 1 non-catalytic subunit): Prkab1<Gt(RRR454)Byg>/Prkab1<Gt(RRR454)Byg> PMID:19217427

Further genes annotated to more specific terms (61):
Abca2 Ap5z1 Apoe Atl1 Atm Bace1 C1qa Canx Cd86 Cers2 Cfap276 Chp1 Clcn2 Cldn11 Cnp Cntf Cntn1 Cyth1 Dnm2 Ecpas Fgd4 Fig4 Gnpat Hepacam Htt
Klk8 L2hgdh Lama4 Ldlr Lgi3 Mbp Mlc1 Mpz mt-Nd6 nd Nfe2l2 Npc1 nr Pcdha9 Ppfia3 Ppm1l Prx Qki Rapsn Rnf13 Sacs Septin8 skp Slc17a5 Slc25a46
Slc9a6 Snph Sptan1 stu tip Tlr4 Trap1 Ugt8a Vapb Vps54 Zfp24

Phenotype: abnormal axon morphology
any structural anomaly of the single process of a nerve cell that normally conducts impulses away from the cell body
Identifier: MP:0005404
Synonyms: abnormal axonal morphology
Parent terms: is a abnormal neurite morphology
Child terms with annotated genes: abnormal myelin sheath morphology (69); abnormal synaptic bouton morphology (18); abnormal node of Ranvier morphology (5); abnormal axon initial segment morphology (5); abnormal paranode morphology (6); abnormal juxtaparanode morphology (1); abnormal internode morphology (7); abnormal Purkinje cell axon morphology (15)
